TAF5 (Homo sapiens): relations recorded in MSigDB transcription factor motif sets

TAF5 has its expression controlled by ELK1; ETS2; ETV4; ETV7; FOXN1; FOXO4; GABPA; GABPB2; GCM1; HMGA1; IL10; IRF7; MEIS1; MYB; PAX2; PAX4; PAX6; PAX8; SP1; TGIF1; TP53.